GO term: carbohydrate metabolic process
Species: Candida dubliniensis CD36
Database: Gene Ontology annotations
Description: The chemical reactions and pathways involving carbohydrates, any of a group of organic compounds based of the general formula Cx(H2O)y.
Identifier: GO:0005975
Synonyms: carbohydrate metabolism
Parent terms: is a primary metabolic process
Child terms with annotated genes: polysaccharide metabolic process (10); monosaccharide metabolic process (15); glycerol metabolic process (2); oligosaccharide metabolic process (5); carbohydrate biosynthetic process (11); carbohydrate catabolic process (8)
Aspect: biological process
Evidence codes: IEA electronic annotation

Genes annotated directly: acts upstream of or within, IEA (70):
EXG2 GCA2 CD36_70360 BGL2 CD36_18550 GLK4 CD36_83380 CD36_24210 XOG1 SGA1 GLC3 CD36_31460 FBA1 CD36_54960 CD36_51100 MP65 XKS1 PGM2 MNS1 CD36_18990 CWH41 NAG1 FBP1 CD36_27860 TAL1
GPH1 CD36_24040 CD36_81490 GUT1 CHT2 CHT1 GCA1 HEX1 CD36_42520 CD36_46620 MAL2 CD36_82120 GDB1 CRH11 CRH12 ATC1 HXK2 CD36_24190 ROT2 UGT51C1 AGM1 CDA2 AMS1 FAV3 CHT4
SOL3 GPD2 GPD1 BGL22 GAL10 GLK1 CD36_72190 PMI1 NTH1 CD36_87400 SCW11 CD36_41210 CHT3 CD36_16220 HXK1 CD36_54540 UTR2 NGS1 SCW4 DFG5

Further genes annotated to more specific terms (25):
CD36_02170, CD36_10390, CD36_13040, CDC19, DAK2, GAL1, GAL7, GND1, GPM2, GSC1, GSL1, GSL2, KRE9, PCK1, PFK26, PGA4, PHR2, PMR1, RBK1, TDH3, TPI1, TPS1, TPS2, VAN1, ZWF1
